organized
Homo sapiens, Harmonizome dataset GeneRIF Biological Term Annotations

Set type: biological term
Association: gene-biological term associations from literature-supported statements describing functions of genes
Measurement: association by literature curation

Genes (42):
- AHR (aryl hydrocarbon receptor)
- AICDA (activation induced cytidine deaminase)
- AIRE (autoimmune regulator)
- AKAP5 (A-kinase anchoring protein 5)
- AKAP6 (A-kinase anchoring protein 6)
- APOE (apolipoprotein E)
- CA2 (carbonic anhydrase 2)
- CAV1 (caveolin 1)
- CENPA (centromere protein A)
- CIZ1 (CDKN1A interacting zinc finger protein 1)
- CSNK2A1 (casein kinase 2 alpha 1)
- CSNK2B (casein kinase 2 beta)
- CTCF (CCCTC-binding factor)
- CTNNB1 (catenin beta 1)
- EED (embryonic ectoderm development)
- FCGR2A (Fc gamma receptor IIa)
- FIG4 (FIG4 phosphoinositide 5-phosphatase)
- FSHR (follicle stimulating hormone receptor)
- FUT4 (fucosyltransferase 4)
- HIF1A (hypoxia inducible factor 1 subunit alpha)
- IER3 (immediate early response 3)
- IL15RA (interleukin 15 receptor subunit alpha)
- IL2RA (interleukin 2 receptor subunit alpha)
- LRPAP1 (LDL receptor related protein associated protein 1)
- MIA2 (MIA SH3 domain ER export factor 2)
- OFD1 (OFD1 centriole and centriolar satellite protein)
- PCNA (proliferating cell nuclear antigen)
- PIKFYVE (phosphoinositide kinase, FYVE-type zinc finger containing)
- PML (PML nuclear body scaffold)
- ROCK1 (Rho associated coiled-coil containing protein kinase 1)
- SEC16A (SEC16 homolog A, endoplasmic reticulum export factor)
- SNAI2 (snail family transcriptional repressor 2)
- SPTLC1 (serine palmitoyltransferase long chain base subunit 1)
- SPTLC2 (serine palmitoyltransferase long chain base subunit 2)
- SPTLC3 (serine palmitoyltransferase long chain base subunit 3)
- TLR4 (toll like receptor 4)
- TNFRSF10B (TNF receptor superfamily member 10b)
- TNFSF10 (TNF superfamily member 10)
- TTN (titin)
- VAC14 (VAC14 component of PIKFYVE complex)
- ZEB1 (zinc finger E-box binding homeobox 1)
- ZFYVE9 (zinc finger FYVE-type containing 9)
